microRNA set: HOXA5
Species: Homo sapiens
Database: miEAA, NPInter mature

microRNAs (136):
- hsa-miR-513c-5p
- hsa-miR-302c-3p
- hsa-miR-26a-2-3p
- hsa-miR-98-5p
- hsa-miR-205-3p
- hsa-miR-103a-2-5p
- hsa-miR-138-1-3p
- hsa-miR-548i
- hsa-miR-559
- hsa-miR-216a-3p
- hsa-miR-514b-3p
- hsa-miR-873-5p
- hsa-miR-4327
- hsa-miR-1278
- hsa-miR-1244
- hsa-miR-145-3p
- hsa-miR-548d-3p
- hsa-miR-624-3p
- hsa-miR-1252-5p
- hsa-miR-548b-3p
- hsa-miR-1296-5p
- hsa-miR-96-3p
- hsa-miR-433-3p
- hsa-miR-335-3p
- hsa-miR-130a-3p
- hsa-miR-196a-3p
- hsa-miR-365a-3p
- hsa-miR-3197
- hsa-miR-182-3p
- hsa-miR-4311
- hsa-miR-3139
- hsa-miR-100-3p
- hsa-miR-920
- hsa-miR-519b-3p
- hsa-miR-4307
- hsa-miR-889-3p
- hsa-miR-128-3p
- hsa-miR-148b-3p
- hsa-miR-548h-5p
- hsa-miR-484
- hsa-miR-3156-5p
- hsa-miR-548j-5p
- hsa-miR-27a-3p
- hsa-miR-24-2-5p
- hsa-miR-4278
- hsa-miR-34b-3p
- hsa-miR-3144-3p
- hsa-miR-635
- hsa-miR-1271-5p
- hsa-miR-22-3p
- hsa-miR-301b-3p
- hsa-miR-1909-3p
- hsa-miR-2117
- hsa-miR-1324
- hsa-miR-375-3p
- hsa-miR-548w
- hsa-miR-525-3p
- hsa-miR-633
- hsa-miR-330-3p
- hsa-miR-1304-5p
- hsa-miR-301a-3p
- hsa-miR-410-3p
- hsa-miR-876-3p
- hsa-miR-570-3p
- hsa-miR-548a-5p
- hsa-miR-2113
- hsa-miR-519a-3p
- hsa-miR-32-3p
- hsa-miR-4300
- hsa-miR-802
- hsa-miR-194-5p
- hsa-miR-3179
- hsa-miR-1297
- hsa-miR-4284
- hsa-miR-124-3p
- hsa-miR-3681-3p
- hsa-miR-28-3p
- hsa-miR-129-2-3p
- hsa-miR-196b-3p
- hsa-miR-1286
- hsa-miR-3163
- hsa-miR-935
- hsa-miR-3155a
- hsa-miR-548n
- hsa-miR-524-3p
- hsa-miR-494-3p
- hsa-miR-23a-3p
- hsa-miR-3158-3p
- hsa-miR-625-3p
- hsa-miR-130b-3p
- hsa-miR-200c-3p
- hsa-miR-4295
- hsa-miR-2054
- hsa-miR-3666
- hsa-miR-302b-3p
- hsa-miR-143-3p
- hsa-miR-148a-3p
- hsa-miR-3167
- hsa-miR-599
- hsa-miR-3128
- hsa-miR-200b-3p
- hsa-miR-19a-3p
- hsa-miR-151a-3p
- hsa-miR-3154
- hsa-miR-942-5p
- hsa-miR-891a-5p
- hsa-miR-429
- hsa-miR-3202
- hsa-miR-5195-3p
- hsa-miR-27b-3p
- hsa-miR-4465
- hsa-miR-888-3p
- hsa-miR-26b-3p
- hsa-miR-3191-3p
- hsa-miR-340-3p
- hsa-miR-498-5p
- hsa-miR-147a
- hsa-miR-26a-1-3p
- hsa-miR-1305
- hsa-miR-454-3p
- hsa-miR-224-3p
- hsa-miR-302d-3p
- hsa-miR-548c-3p
- hsa-miR-2909
- hsa-miR-183-3p
- hsa-miR-331-3p
- hsa-miR-19b-1-5p
- hsa-miR-3199
- hsa-miR-609
- hsa-miR-138-2-3p
- hsa-miR-581
- hsa-miR-519c-3p
- hsa-miR-152-3p
- hsa-miR-767-3p
- hsa-miR-708-3p
- hsa-miR-432-3p
